# ZNF792 (zinc finger protein 792)

Organism: Homo sapiens
Source: ChEA3, GTEx co-expression library
Content: the 300 genes whose expression follows the factor's most closely across GTEx samples

Co-expressed genes (300):
GIMAP6 GIMAP8 ETS1 APOL3 GIMAP1 GIMAP7 FLI1 GIMAP4 GIMAP5 CD93 ICAM2 SH2D3C JAK1 STAT5A FGD5 ROBO4 SP100 IL3RA MFNG GPR146 DOCK11 PML RNF125 CDH5 VWF
ARAP3 UVRAG ADCY4 ADPRH ARHGEF15 SCARF1 ZNF366 ADGRL4 SH2B3 MMRN2 MSN TIE1 PKN3 BNIP2 KIAA0040 ADGRF5 TRPV2 IL27RA CLEC14A CARD8 NOTCH4 MAN2B1 PRKCH LRRC8C CYYR1
NRROS MGAT1 FAM241A TGFBR2 TNIP1 TEK FAM124B BMP6 SEMA3G IFNGR1 SPAG16 CASP10 ELF4 FZD4 MIR3667HG BTNL9 MDFIC CD300LG DRAM2 TAL1 AVPR2 PPARG PTPRB ATAT1 ACVRL1
PLXND1 ERICH1 KANK3 FXYD5 TMEM255B EVI5L SP140L GNG11 TMEM273 IFI16 USHBP1 STARD8 HSPA12B CXorf38 ERI3 APOL6 RBMS2 IFNAR2 CD36 HLA-DMA ZNFX1 HLA-E KLF7 DIPK2B SKP1
ELF1 IL15RA S1PR1 SELP HID1-AS1 CSTPP1 HDAC11 DTX3L SLFN5 ARHGAP31 DYNLL1 ERAP1 MYCT1 PXN NEDD9 RFLNB GRAP TOM1L2 TMEM35B SYNE3 BTRC MAP3K3 HLX GNAI2 ECSCR
ZNF667-AS1 CLEC1A TSPAN14 STX11 XRN2 CCRL2 LINC02237 TNFRSF4 SWAP70 USP46 MFAP3 MCMBP MAP6 GIMAP2 SERP2 RAMP2 PPME1 TAF8 TMEM106A PAK2 EHD4 ALDH16A1 RHOA SLFN12 HLA-DRB1
PIEZO1 DOK1 IRF2 ARHGEF4 TRIM38 MCUB CELSR2 ASAP1 RAP1B YWHAE PLEKHA8P1 BTN2A3P M6PR DDX60L STING1 ELK3 PARP12 RASIP1 RILPL2 ANXA2R ACOT9 MRFAP1 DENND3 VAMP5 MFAP3L
NUDCD3 TNPO2 PTPN12 TOLLIP ESYT1 RUFY3 RPRD1A BBS5 PTEN PDGFB TNFRSF10A BTN3A3 WASHC4 PSMB8 ARPC1B CEP15 PPP2R2C SP3 CLIC2 SNAP23 NUMB TSPAN4 MOB1A LANCL2 MEOX1
MPP2 TIMP3 ARHGAP17 MORN4 NPAT KIF21A NOSTRIN SLFN12L B2M PTPRM GET1 ARHGAP33 SLFN11 DNAJB2 CAT TCEAL2 FCGRT ERG BEX4 ABHD15 COLGALT1 PCDH12 CHCHD6 TCEAL5 PLSCR1
CARD6 GBP4 CDIP1 PPP2R2B ARV1 PSME1 MAN1A1 EIF4EBP2 MIS18BP1 NALCN DLG2 SLC66A1LP DPYD DRAM1 FAM162B CAVIN2 PNPLA2 IGSF8 HLA-F TNFAIP8 CMTM7 FAM169A CALCRL TMEM9 HPS3
GSDMD CALHM2 MTA3 SP110 PCYT1B SDCBP FCGR2B ZNF428 PHYHIPL CD68 IFITM1 MLKL HABP4 FKBP15 AFAP1L1 SIPA1 CARINH CLCN3 DCTN1 LRRC32 TAP2 HLA-DRB6 PCAT19 PODXL2 DYNLL2
MLF2 DUSP6 EGFL7 HDAC7 IGSF11 RPLP2 NORAD PAAF1 USP5 RAMP3 MAP7 PIN1 MICB GNAO1 GRIK5 LDB2 DOCK6 CD84 STK17B DERL1 BTN3A2 FAM110D MANBA TNFRSF1A HLA-A
